# rad51b-rad51c-rad51d-xrcc2 complex

Organism: Homo sapiens
Source: Harmonizome dataset COMPARTMENTS Text-mining Protein Localization Evidence Scores
Set type: cellular component
Association: protein-cellular component associations from automated text-mining of biomedical literature
Measurement: association by text-mining

A DNA recombinase mediator complex that contains the Rad51 paralogs RAD51B, RAD51C, RAD51D, and XRCC2, or orthologs thereof. (Gene Ontology, GO_0033063)

Genes (11):
- RAD51C (RAD51 paralog C)
- XRCC2 (X-ray repair cross complementing 2)
- RAD51B (RAD51 paralog B)
- XRCC3 (X-ray repair cross complementing 3)
- RAD51D (RAD51 paralog D)
- RAD51 (RAD51 recombinase)
- HELQ (helicase, POLQ like)
- RAD52 (RAD52 DNA repair protein)
- BRCA2 (BRCA2 DNA repair associated)
- MLH1 (mutL homolog 1)
- BRCA1 (BRCA1 DNA repair associated)
